# mononuclear cell migration

Organism: Homo sapiens
Source: miEAA, miRPathDB GO Biological process mature

microRNAs (3):
- hsa-miR-146a-5p
- hsa-miR-184
- hsa-miR-451a
